Organism: Homo sapiens
Source: ChEA3 tissue library, lymphatic
Content: genes co-expressed with the factor in samples of this tissue

Co-expressed genes (300):
TCF12, CHRNA3, PITPNM2, ABCD3, CD1A, ELOVL4, CCR9, TFDP2, ARPP21, ADGRB2, LETM1, CALN1, GJB6, MTA3, SATB1, ZNF496, MAP1A, PTCRA, NAT14, RAG2, DRP2, CD1B, GAL3ST4, CD1E, TSHR,
RMND5A, PXYLP1, H2BC4, SRY, H2AC20, CD8B2, LEF1, UGT3A2, DNTT, CBX2, EI24P2, GAPDHP37, H2AC6, TRBV5-7, STK32B, H2BC17, TRBV4-3, SCAI, H2AC14, H2AC8, BHLHE23, SLC7A3, H2BC5, PTK7, EPHB6,
TRBV8-2, OPALIN, OR10T2, RPL7P45, PTP4A2, MCHR1, SH2D7, H3C10, H2BC13, AOX3P, OR10T1P, PLCL1, GPRASP3P1, PAFAH2, H2AC17, TRBV3-2, TBC1D19, SH3GL3, CEP128, H2AC19, SLC9C1, H2AC16, SMPD3, TENM1, PPEF2,
MTCO2P1, H2BC12L, RTL10, RP11-114N19.5, AC006994.1, BCL11B, FOXO6, NMNAT1P1, RAD23BP1, H4C2, TRIM24, DAPK1, RAG1, RP1-34B20.21, CD8B, TRAJ11, KRT17P1, ABCF2P2, NEIL3, PRSS59P, H4C8, H2AC13, PTAR1, ZNF704, H2BC7,
NUCB2, CEP70, AC007253.1, H4C14, ABCG4, RPL17P3, OSBPL5, MOB1B, COL17A1, TERT, ASPM, CAND1, NLGN4X, GRAP2, HSPA8P20, H4C11, H2AC11, MKI67, TTK, H2AC15, VWC2L, ABHD17B, UHRF1, TRAJ38, E2F2,
H2BC15, H2BC3, H2BC9, H2BC14, TRBV12-5, RP11-723O4.6, CDK6, C11orf16, TRBV12-4, H4C4, NSD2, TRAJ40, H2BC6, AL109927.1, KDM1A, ARHGEF7, PCSK5, PRL, H1-2, DDR1, TRAJ13, IKZF2, H3C7, PPP1R1C, FYB2,
SNRPGP18, TRAJ51, H3C2, CIB2, LDLRAD4, OR10K2, TRBV1, ATP6V1G1P6, KRT5, BEST3, TRBC2, H2BC10, H3C3, IGHV3-19, TRBV15, H2BC11, H3C1, ZNF280D, IGHVIII-44, ARL5C, TBATA, GSE1, H4C1, H1-4, FLNB,
PELI2, CCDC171, NONO, RP11-666F17.2, LLPHP2, H4C5, DMRT2, TRBV12-3, KLHL23, H2AC12, TRBV6-7, PABPC4L, STOX1, TRBV30, CAMK4, KIAA1549, IGHVIII-38-1, DLG1, ACVR2B, H2BC8, CHD1, MED13L, TRAJ14, H2AC4, ELOBP4,
TMPO, PARD3, SSTR3, RP11-17E4.1, SUMO2P14, H1-5, CASTOR2, STMN1, PRKCG, USP32P3, CENPF, BOLA2P3, H3C8, ITPR2, H4C6, H2BC12, AC006499.7, CYP2U1, TOP2A, SNRPFP2, SLC27A6, ABI2, DSC3, H3C11, RPL35AP18,
RPL39P26, RP11-126O22.8, MTND5P15, KIF14, MNS1, RPL21P23, CCL25, VANGL1, KRT31, HDAC7, CFC1, SERPINB12, RP11-524C21.1, TJP2, TSC22D1, NUCKS1, MYB, TRBV5-6, STAG2, H2BC27P, USP22, TRBV8-1, NTF4, TRBV9, TRAJ7,
H3C4, IGHV3-37, RP11-124L9.1, RP11-384A12.1, NDST3, H2AC21, PGM2L1, RP11-12A20.4, RAB42, HSPA8P3, IGSF3, HNRNPA3P11, NREP, ST8SIA2, GCNT4, AXIN2, ECT2, GTF2A1, GPSM2, SPIN1, ADGRA3, RHPN1, RP11-8L18.3, SLC18A2, RP11-797J4.1,
ARID2, KRT18P29, MPHOSPH9, H2BC26, TRBV4-2, S100A14, PLXDC1, PTGDR2, CUX1, FOXN1, NPY, H4C13, HBS1L, GOLGA3, PLCG2, PAXIP1, SNRPGP12, KANSL1L, ADA, ARHGAP32, GLRX5, PAX1, H3C12, MSI2, RP1-125I3.4

Transcription factor: SOX4 (SRY-box transcription factor 4)
